Organism: Homo sapiens
Source: ChEA3 tissue library, breast
Content: genes co-expressed with the factor in samples of this tissue

Co-expressed genes (300):
RP11-478B9.3, ABC9-43961700F1.1, RP11-544H14.1, RP4-593A12.1, MED15P6, AC007136.1, PRAMEF26, MRPS33P3, NEK4P2, AC090505.5, GAMTP2, LLNLF-136C3.1, RP11-615I2.3, NUTM1, RFPL3, KRT18P4, FEM1AP4, CCDC149, TAAR5, AC073091.2, MTND2P20, PRDX3P3, ZP3, KCNK16, TMEM97P2,
DKKL1, CDK20, EXOSC3P2, HNRNPA1P40, KRTAP9-3, IGHV2OR16-5, AC069154.4, FAM220BP, CEACAMP5, MIPEPP1, OR6C4, AKR1D1P1, OR52A1, AC009014.3, RP11-575G13.3, AKR1B1P6, RP11-434C1.5, OR5B3, RP11-48O20.5, RP11-158L12.2, CCL17, RP11-88L20.1, RP11-118D22.3, RP11-385M4.3, MTCYBP10,
AC073150.6, RP11-359P18.5, MED15P7, SOST, CTD-2343P13.1, TMEM273, HNRNPA1P69, TECTB, AC004987.10, MYCLP2, GPHA2, INKA2, RP11-224O19.5, RP11-278L15.4, KRTAP9-2, CA15P1, KRTAP10-10, ELOCP32, RP11-21G20.4, RP11-98L5.5, AF121897.4, AC007908.1, RP11-278L15.3, FLYWCH1P1, GGTLC5P,
RP4-614C10.1, FEM1AP2, MAGEB5, ANKRD63, RP11-638O6.1, CTC-327F10.1, RP11-758H6.1, GSTA5, GGTLC4P, MTHFD2P4, REXO1L3P, RP11-98P2.1, IGHV3OR16-16, LINC02694, RPS12P15, ARL5AP2, RP11-427E4.1, CCNB1IP1P1, OTOG, ANKS6, QRSL1P2, RP5-1059H15.1, RABL2B, AL133247.3, OR52B2,
RP4-810F7.1, IGKV2OR2-1, P2RX6, ELOCP30, HOXB1, CTD-2315A10.2, DNAJB3P, TBC1D22A, RP11-366M4.18, UNC93B6, CDIPTOSP, RP4-663N10.3, RP4-753D5.3, MTND4P25, MTND4P21, ATOH1, RFPL3S, GGT3P, STRCP1, AKR1B10P1, RP11-365D9.1, PLEKHD1, RBFOX3, CCDC187, TP53TG3GP,
RP11-295B17.6, CCNT2P1, DCAF13P3, RPL7P25, GGT8P, OR5AK3P, RCC2P7, JADE2, HYAL6P, SPATA31C2, C9orf85, RP11-740D6.3, CCDC140, FEM1AP1, RP11-265D19.7, VAX2, AL360294.1, ACCS, RAB9BP1, GLI1, RP11-12A20.4, KRTAP9-8, CTD-2008P7.7, GOLGA2P1, RP11-138A23.1,
OR51R1P, AC005077.5, RP11-228G3.1, BPIFA4P, PRAMEF11, MTND5P23, RAET1M, MTND6P10, TEX56P, OR1P1, TRBV6-4, NUP210P1, PHB1P2, CTD-2336O2.2, RP11-813B8.2, PIP5K1P2, OR4R3P, HMGB4, CICP13, RP11-986E7.2, RP11-428F18.2, CFC1B, STRC, RP11-249C24.12, OR8B12,
ESCO1, GPR61, MROH3P, RNF138P2, PRPH, ZNF16, ZNF526, KRTAP12-3, RP11-191L9.5, RCC2P5, GUCY2GP, C19orf84, YRDCP2, RP11-144A16.5, RNF113B, OR10AF1P, OR51I1, SATL1, ZNF214, RP4-609E1.2, GRAMD4P1, NME1P1, ARGFXP1, PHKBP1, LILRP1,
CES4A, CDC20P1, RPL5P16, SIGLEC11, SPATA22, RP6-186E3.1, EIF2AP4, RP11-505K9.3, PHB1P14, RP11-272M24.2, BNIP3P2, RP3-455E7.1, CFL1P7, C1orf94, RILP, RP11-507J18.1, RP11-344L13.1, HCN4, IL31RA, OR7E4P, OR10J6P, RP3-486D24.1, IGHVIII-67-4, RP11-841C19.4, AF003529.2,
CCL24, SPDYE19P, GTF3AP6, AC074117.13, RP3-474G15.1, RP11-96K14.1, C2CD4D, AC009541.1, GPN2, MTHFD1P1, OR51E1, TUBB8P5, UBE3AP2, BCLAF1P1, OR10N1P, IGHV1OR15-2, GAS2L2, AC213203.1, CSTP2, DDX39BP2, ANKRD33, AL928654.7, GGTLC3, GPR3, TPTE2,
FAR2, ZNF790, FSD1, RP11-534I8.1, ZNF346, KRT18P3, KLF14, GOLGA8S, KLF18, KRT18P24, OR5AL1, PRAMEF17, PPIAP7, RP11-12A20.13, RP11-468N14.10, ACER1, HAUS8, RPS11P6, AC020983.5, ZNF587P1, STKLD1, OR52S1P, KRT18P45, VN1R96P, OR52E2,
SEBOX, PTGER1, POU5F1P7, SNX18P23, NPC1L1, ZNF705G, GS1-259H13.13, CEND1, BCL2L13, RP11-1036F1.1, CCT6P2, KCNK4, RP11-834C11.12, OR4K16P, OR5AR1, RP11-265D19.6, ROBO3, IGHV3-47, RPEP5, KIR3DS1, TPRKBP1, ST3GAL1P1, OR4F5, ITIH6, AC008746.5

Transcription factor: OLIG3 (oligodendrocyte transcription factor 3)
